GO term: PAN complex
Species: Schizosaccharomyces pombe
Database: Gene Ontology annotations
Description: A complex that possesses poly(A)-specific ribonuclease activity; catalyzes the message-specific shortening of mRNA poly(A) tails. Contains at least two subunits, known as Pan2p and Pan3p in Saccharomyces.
Identifier: GO:0031251
Synonyms: poly(A) nuclease complex
Parent terms: is a exoribonuclease complex; part of cytoplasm
Aspect: cellular component
Evidence codes: IBA biological aspect of ancestor; IEA electronic annotation; ISO sequence orthology

Genes annotated directly (3):
- pan2 (poly(A)-specific ribonuclease complex subunit Pan2): part of, IEA; IBA
- pan3 (poly(A)-specific ribonuclease complex subunit Pan3): part of, IEA; ISO; IBA
- ppk26 (PAN complex subunit Ppk26): part of, IEA; ISO; IBA
